Organism: Danio rerio
Source: Gene Ontology annotations
Aspect: biological process
Evidence codes: IBA biological aspect of ancestor

Genes annotated directly (1):
- hdhd5 (haloacid dehalogenase like hydrolase domain containing 5): involved in, IBA

Further genes annotated to more specific terms (84):
ptdss1b pcyt1bb pik3cg pgap3 zgc:158659 pik3c2g etnk1 pik3c3 slc30a5 cds1 gpam pld2 cept1b tamm41 ptdss2 dgkaa inpp4ab efr3bb mtmr4 pigl selenoi ip6k1 pip5kl1 fig4a abhd8a
dgkzb lipia pigp itpkb pi4k2a pigx pip5k1ab gpat3 pgap2 pip5k1ba pik3ca pigo pi4kab pik3c2a mppe1 pigw pld1b pip5k1bb ptpmt1 pik3c2b cept1a chka lclat1 chpt1 si:rp71-17i16.5
lipib pmt mboat7 abhd4 mtmr3 inpp4aa si:ch211-168k14.2 vac14 agpat9l pigv pi4kaa pgs1 ptdss1a pik3cb pign uvrag abhd5b inpp4b ttc7b itpkcb dgkza hycc1 pigg pip5k1ca itpka
pld1a dgki piga pigm pigb pisd pi4kb pi4k2b si:dkey-172j4.3

GO term: glycerophospholipid biosynthetic process
The chemical reactions and pathways resulting in the formation of glycerophospholipids, any derivative of glycerophosphate that contains at least one O-acyl, O-alkyl, or O-alkenyl group attached to the glycerol residue.
Identifier: GO:0046474
Synonyms: glycerophospholipid anabolism; glycerophospholipid biosynthesis; glycerophospholipid formation; glycerophospholipid synthesis; phosphoglyceride biosynthesis; phosphoglyceride biosynthetic process
Parent terms: is a glycerophospholipid metabolic process; is a phospholipid biosynthetic process; is a glycerolipid biosynthetic process
Child terms with annotated genes: GPI anchor biosynthetic process (15); phosphatidylethanolamine biosynthetic process (5); phosphatidic acid biosynthetic process (14); phosphatidylglycerol biosynthetic process (3); phosphatidylcholine biosynthetic process (6); phosphatidylserine biosynthetic process (3); phosphatidylinositol biosynthetic process (5); CDP-diacylglycerol biosynthetic process (6); phosphatidylinositol phosphate biosynthetic process (31)
